Organism: Homo sapiens
Source: miEAA, miRTarBase mature

microRNAs (5):
- hsa-miR-196a-5p
- hsa-miR-221-3p
- hsa-miR-30a-5p
- hsa-miR-26b-5p
- hsa-miR-335-5p

microRNA set: ANXA1
